GOCC_TERTIARY_GRANULE_MEMBRANE
Mus musculus, MSigDB 2026.2.Mm, GO cellular component

tertiary granule membrane

Exact source: GO:0070821

Members (5):
Lypd10, Lypd11, Vamp1, Slc11a1, Cd177
